Organism: Caenorhabditis elegans
Source: WormEnrichr library GO Molecular Function 2018
Set type: genes annotated to a Gene Ontology molecular function

Genes (12):
C08F8.2, cgh-1, ddx-15, eri-7, glh-1, glh-2, glh-4, mtr-4, skih-2, smg-2, snrp-200, vbh-1

Gene set: RNA helicase activity (GO:0003724)
